Kinase: NPR1 (natriuretic peptide receptor 1)
Species: Homo sapiens
Database: KEA3, HIPPIE library
Content: binding partners from HIPPIE

Interacting proteins (11):
- ATF7IP (activating transcription factor 7 interacting protein)
- ETS1 (ETS proto-oncogene 1, transcription factor)
- HESX1 (HESX homeobox 1)
- MYC (MYC proto-oncogene, bHLH transcription factor)
- NCSTN (nicastrin)
- NPPB (natriuretic peptide B)
- NPPC (natriuretic peptide C)
- NPR1 (natriuretic peptide receptor 1)
- NT5C3A (5'-nucleotidase, cytosolic IIIA)
- PRKG1 (protein kinase cGMP-dependent 1)
- UBE2D2 (ubiquitin conjugating enzyme E2 D2)
